Relations of Homo sapiens HOXC6 in MSigDB transcription factor motif sets, through Pathway Commons

HOXC6 has its expression controlled by AHR; AR; ATP12A; CBFA2T2; CBFA2T3; CDC5L; CDX2; CEBPA; CRX; CUX1; FOXA1; FOXD1; FOXD3; FOXF2; FOXJ2; FOXN1; FOXO4; FOXQ1; GATA1; HAND1; HLF; HMGA1; HNF1A; HNF4A; HOXA4.
HOXC6 has its expression controlled by ITGAL; KAT2B; KLF12; LEF1; LHX3; MAF; MECOM; MSX1; MTF1; MYB; MYOG; NFE2L1; NFIL3; NKX2-1; NR1H4; NR3C1; NR6A1; NRF1; ONECUT1; PAX3; PAX4; PGR; POU1F1; POU2F1; POU3F1.
HOXC6 has its expression controlled by POU3F2; POU6F1; PRRX2; REPIN1; RFX1; RUNX1; SMAD3; SOX9; SP1; SPI1; SREBF1; SRY; STAT3; STAT4; STAT5A; TBP; TCF4; TEF; TLX2; YY1; ZEB1; ZHX2.